Organism: Homo sapiens
Source: Enrichr library Rare Diseases AutoRIF ARCHS4 Predictions
Set type: genes associated with a disease
Resource: https://amp.pharm.mssm.edu/geneshot/

Genes (200):
ADGB, AFDN, AGBL2, AK7, AKAP14, ANKRD66, APOBEC4, ARMC3, ATP2C2, BPIFB1, C11orf16, C11orf97, C1orf87, C6orf118, C7orf57, CABCOCO1, CAPS, CAPSL, CC2D2A, CCDC146, CCDC17, CCDC187, CCDC190, CCDC33, CCDC40,
CCDC74B, CCDC78, CD164L2, CDH2, CDHR3, CDS1, CELSR1, CEP126, CETN2, CFAP100, CFAP126, CFAP141, CFAP144, CFAP157, CFAP206, CFAP221, CFAP263, CFAP276, CFAP43, CFAP44, CFAP45, CFAP46, CFAP52, CFAP53, CFAP57,
CFAP65, CFAP70, CFAP90, CFAP91, CHST9, CIBAR2, CIMAP3, CIMIP1, CIMIP2B, CLIC6, CLXN, CNGA4, COL4A5, CPLANE1, CR392000.1, CRACDL, CROCC2, CXCL17, CYP2F1, CYP4B1, DCDC2B, DENND2B, DNAAF1, DNAAF3, DNAH10,
DNAH11, DNAH12, DNAH2, DNAH3, DNAH5, DNAH6, DNAH7, DNAH9, DNAI1, DNAI2, DNAI3, DNALI1, DRC1, DRC10, DRC3, DRC7, DST, DTHD1, DYDC2, DYNC2H1, DYNLRB2, DZIP1L, ECT2L, EFHB, EFHC1,
ERICH3, FAM216B, FAM81B, FANK1, FHAD1, FOXJ1, FRMPD2, FZD3, GAS2L2, GLI3, HOATZ, HYDIN, IFT140, IFT172, IFT22, IFT38, IFT57, IFT81, KIF19, LDLRAD1, LRP11, LRP6, LRRC10B, LRRC23, LRRC46,
LRRC71, LRRIQ1, MAP3K19, MAPK15, MARCHF10, MDH1B, MID1, MLF1, MORN2, MORN5, MPDZ, MS4A8, NEK10, NEK11, NEO1, NME5, NPHP1, NWD1, ODAD1, ODAD2, ODAD4, OSCP1, PIERCE1, PLEKHG7, PLEKHS1,
PTPN13, RFX3, RIBC1, ROPN1L, RP11-467J12.4, RSPH1, RSPH4A, SAXO2, SCGB1A1, SCGB3A1, SHROOM3, SLC44A4, SNTN, SPA17, SPAG16, SPAG17, SPAG6, SPATA18, SPATA6, SPEF1, SPEF2, STK33, STOML3, TCTN1, TCTN2,
TEKT1, TEKT2, TMEM190, TMEM231, TMEM232, TMEM67, TPPP3, TSNAXIP1, TSPAN1, TSPAN19, TSPAN3, TSPAN6, TTC29, TTLL9, TUBA4B, TUSC3, UBXN10, VWA3A, VWA3B, WDR19, WDR38, WFDC2, WFDC6, ZBBX, ZMYND10

Gene set: Short rib-polydactyly syndrome type 3
